GO term: negative regulation of myoblast differentiation
Species: Sus scrofa
Database: Gene Ontology annotations
Description: Any process that stops, prevents, or reduces the frequency, rate or extent of myoblast differentiation. A myoblast is a mononucleate cell type that, by fusion with other myoblasts, gives rise to the myotubes that eventually develop into skeletal muscle fibers.
Identifier: GO:0045662
Synonyms: down regulation of myoblast differentiation; down-regulation of myoblast differentiation; downregulation of myoblast differentiation
Parent terms: is a negative regulation of cell differentiation; is a regulation of myoblast differentiation
Regulates: negatively regulates myoblast differentiation
Child terms with annotated genes: negative regulation of cardiac muscle cell myoblast differentiation (1)
Aspect: biological process
Evidence codes: IEA electronic annotation; ISS sequence or structural similarity

Genes annotated directly (2):
- SOX9 (SRY-box transcription factor 9): involved in, ISS
- TGFB1 (transforming growth factor beta 1): involved in, ISS; IEA

Genes annotated directly: involved in, IEA (8):
- ANKRD2 (ankyrin repeat domain 2)
- DLL1 (delta like canonical Notch ligand 1)
- ID3 (inhibitor of DNA binding 3)
- MSTN (myostatin)
- NOTCH1 (notch receptor 1)
- PPARD (peroxisome proliferator activated receptor delta)
- SOX4 (SRY-box transcription factor 4)
- SRA1 (steroid receptor RNA activator 1)

Further genes annotated to more specific terms (1):
PRICKLE1
